Organism: Homo sapiens
Source: Enrichr library DisGeNET
Set type: genes associated with a disease
Resource: https://www.disgenet.org

Genes (41):
CCDC8, CHRNG, CPB2, CUL7, DOK7, EMG1, ERCC1, ERCC2, ERCC5, ERCC6, F2, F5, FGFR2, FIG4, FLNA, GDF5, GPX3, HOXC11, HOXC12, HOXC@, HOXD10, JAK2, KIF14, LMNA, MTHFR,
MUSK, MYH3, OBSL1, PEX1, PHGDH, POR, PSAT1, RAPSN, SAMD9, SERPINE1, TNNI2, TNNT3, TPM2, VAC14, WRN, ZMPSTE24

Gene list: Vertical Talus
